Organism: Homo sapiens
Source: miEAA, miRBase Seed family mature

microRNAs (1):
hsa-miR-518c-5p

microRNA set: CUCUGGA
